Therapeutic Target Database, literature-reported target

Drugs by highest clinical status
Investigative: Alpha-Aminobutyric Acid (inhibitor); 2,3-Didehydroalanine (inhibitor); 2-Thioethenamine (inhibitor)

Function: Catalyzes the conversion of glucosamine-6-phosphate to glucosamine-1-phosphate. Can also catalyze the formation of glucose-6-P from glucose-1-P, although at a 1400-fold lower rate.
EC number: EC 5.4.2.10
Synonyms: glmM of Escherichia coli; Protein mrsA; Mersacidin
Gene: Bact glmM
Target: Bacterial Lantibiotic mersacidin (Bact glmM)
